Organism: Drosophila melanogaster
Source: Alliance of Genome Resources curated wild-type expression

Genes expressed here (2):
- dsx (doublesex): (adult stage, in situ reporter) PMID:27855059; (adult stage, in situ reporter) PMID:24991959
- elav (embryonic lethal abnormal vision): (adult stage, in situ reporter) PMID:27855059

Further genes annotated to more specific terms (5):
Dll, mir-310, unc-4, Abd-B, js

Structure: female terminalia
The entire set of internal and external structures in the distal half of the female abdomen, i.e. abdominal segments 8-10, that makes up the female genitalia and female analia (McQueen et al., 2022). It develops from the female genital disc (McQueen et al., 2022).
Identifier: FBbt:00004830
Parent terms: is a terminalia; is a female-specific anatomical entity
Child terms with annotated genes: female terminalia sensillum (1); female analia (2); female genitalia (4); hypogynium (4)
